# HDAC1 (histone deacetylase 1)

Organism: Homo sapiens
Source: LncTarD

Positively regulated targets (1):
- NONHSAT113026: Myeloma, cell migration(-); PMID 34738621
